microRNA set: GO0045263 proton transporting atp synthase complex coupling factor f o
Species: Mus musculus
Database: miEAA, miRWalk GO mature

microRNAs (3):
mmu-miR-34b-5p mmu-miR-425-5p mmu-miR-181b-5p
